MTOR/TORC in Cancer Cell Motility and Invasion
Homo sapiens, Enrichr library Elsevier Pathway Collection

Set type: genes taking part in a curated pathway
Resource: http://www.transgene.ru/disease-pathways/

Genes (25):
- AKT1 (AKT serine/threonine kinase 1)
- CDC42 (cell division cycle 42)
- FOS (Fos proto-oncogene, AP-1 transcription factor subunit)
- JUN (Jun proto-oncogene, AP-1 transcription factor subunit)
- MAPK1 (mitogen-activated protein kinase 1)
- MAPK3 (mitogen-activated protein kinase 3)
- MLST8 (MTOR associated protein MLST8)
- MMP2 (matrix metallopeptidase 2)
- MMP9 (matrix metallopeptidase 9)
- MTOR (mechanistic target of rapamycin kinase)
- PDPK1 (3-phosphoinositide dependent protein kinase 1)
- PIK3CA (phosphatidylinositol-4,5-bisphosphate 3-kinase catalytic subunit alpha)
- PIK3R1 (phosphoinositide-3-kinase regulatory subunit 1)
- PLAU (plasminogen activator, urokinase)
- PRKCA (protein kinase C alpha)
- PXN (paxillin)
- RAC1 (Rac family small GTPase 1)
- RAF1 (Raf-1 proto-oncogene, serine/threonine kinase)
- RHEB (Ras homolog, mTORC1 binding)
- RHOA (ras homolog family member A)
- RPTOR (regulatory associated protein of MTOR complex 1)
- SERPINE1 (serpin family E member 1)
- SGK1 (serum/glucocorticoid regulated kinase 1)
- TSC1 (TSC complex subunit 1)
- TSC2 (TSC complex subunit 2)
